PD014892
Homo sapiens, Probes & Drugs

Targets (17):
- GABRQ (gamma-aminobutyric acid type A receptor subunit theta): biochemical pActivity 7.29
- GABRD (gamma-aminobutyric acid type A receptor subunit delta): biochemical pActivity 7.29
- GABRA3 (gamma-aminobutyric acid type A receptor subunit alpha3): biochemical pActivity 7.29
- GABRB3 (gamma-aminobutyric acid type A receptor subunit beta3): biochemical pActivity 7.29
- GABRP (gamma-aminobutyric acid type A receptor subunit pi): biochemical pActivity 7.29
- GABBR1 (gamma-aminobutyric acid type B receptor subunit 1): biochemical pActivity 7.9
- GABRB2 (gamma-aminobutyric acid type A receptor subunit beta2): biochemical pActivity 7.29
- GABRB1 (gamma-aminobutyric acid type A receptor subunit beta1): biochemical pActivity 7.29
- GABRA5 (gamma-aminobutyric acid type A receptor subunit alpha5): biochemical pActivity 7.29
- GABRG2 (gamma-aminobutyric acid type A receptor subunit gamma2): biochemical pActivity 7.29
- GABRE (gamma-aminobutyric acid type A receptor subunit epsilon): biochemical pActivity 7.29
- GABRA6 (gamma-aminobutyric acid type A receptor subunit alpha6): biochemical pActivity 7.29
- GABRA4 (gamma-aminobutyric acid type A receptor subunit alpha4): biochemical pActivity 7.29
- GABRG3 (gamma-aminobutyric acid type A receptor subunit gamma3): biochemical pActivity 7.29
- GABRA2 (gamma-aminobutyric acid type A receptor subunit alpha2): biochemical pActivity 7.29
- GABRA1 (gamma-aminobutyric acid type A receptor subunit alpha1): biochemical pActivity 7.29
- GABRG1 (gamma-aminobutyric acid type A receptor subunit gamma1): biochemical pActivity 7.29
